SNU308
Homo sapiens, Harmonizome dataset DepMap CRISPR Gene Dependency

cell line derived from biliary_tract (Cancer Cell Line Encyclopedia)

Link: https://depmap.org/portal/cell_line/ACH-000141
Set type: cell line
Association: gene-cell line associations by sensitivity of cell line to gene knockdown
Measurement: relative cell proliferation

Genes (427):
SPSB1, CHAC1, DLGAP1, ZNF319, TMC7, SDC4, SETDB2, SYT17, BMERB1, RARG, TNP2, MYH11, USP38, PGLYRP1, ERMN, LRRC39, VPS13B, RXRA, VCAM1, SUCO, IRF2BPL, MMP24, FBXL12, FAM24B, OSBP2,
ARHGAP31, CASR, CCDC124, DUSP16, SMCR8, AMFR, IFI30, BARHL2, ACSM5, GGT7, SCGB1D4, IDE, CHRDL1, SLFN12L, VASH1, C6orf136, GOLGA2, ABCA4, SNX27, BTBD8, ZC3H7A, SLC39A5, GLYR1, TSPYL6, FOXA1,
RC3H2, SACK1C, OR5AK2, VWA3A, NCR3LG1, KRTAP4-6, CASQ2, JAKMIP2, TLR9, FAM120A, ADH1A, RAB31, KIF7, SKI, CNTF, COMMD7, GDF5, BST2, TMEM151A, WFDC11, KRT27, ASIC2, ELOVL6, TMIGD3, NIPSNAP3A,
PDE1B, ESRRA, LYPD4, KDM6B, ACCSL, KIAA0513, NR2F6, TMEM140, MSI2, RAB3A, C6orf89, GFOD2, SOCS1, PRM2, ZNF317, ATG101, AJM1, LRRC55, TP63, TGIF1, CNBD2, EVI5, GRHL2, SYNPO2L, PIF1,
SETX, DBN1, SLAIN1, LAT, SLC28A2, RAPGEFL1, CDA, SACK1H, RFPL2, CSTF2T, OR2T12, SLC8A3, LRP2, SMOX, SEZ6L2, CLEC18B, CPNE5, KCNN1, NTF3, CHRNA10, PDE6B, GPD2, SOAT2, THSD1, RAPGEF1,
XYLT1, ERBB3, HSPA13, TAPT1, RNF215, RAB40A, BICRAL, NTRK1, TUBA8, CIITA, RIPOR3, ANKRD33, ADNP, DCTPP1, RIDA, MYBPHL, SMUG1, RORB, EXT2, AHI1, C19orf44, MPP2, ADPRHL1, DAND5, CLDN18,
CYTIP, TM2D3, PABIR2, PLXDC1, PTPN5, UBA7, RGL2, ZDHHC20, DENND2A, COTL1, GAB1, DHX58, CRABP2, INKA2, TNS3, DDX19B, PBX4, DHRS12, TPRX1, CSF1R, SCGB1D2, CXCL17, TMEM59L, STH, SLC35E4,
TMEM9, PLEKHG1, EXT1, CRHR2, SMYD2, PALMD, ADPRH, LYRM9, PDHA2, TM2D2, SLC2A14, CTTNBP2NL, CCL14, VDR, PLA2G6, ZNF827, SEMA4B, ADORA2B, ITGA3, ERC2, MARCHF2, CPNE1, FTHL17, NTAN1, COMMD8,
TAGLN3, DUSP3, DMRTC2, UNC45B, TMEM89, QRFPR, EXTL3, DEFB127, ERBB2, POU6F1, SLC33A1, NWD1, SERPINB8, CHRNA5, GSK3B, KRT28, KIAA2013, UCN3, UVRAG, MACROH2A2, ITGB1, SNX17, OR10P1, FIMP1, KCNIP2,
KCNA10, GLCE, NFE2L2, ALDOC, OR1D5, SPRED3, GAGE12H, HSD3B7, PSD4, ADGRV1, CTIF, CSTF2, SENP7, CABIN1, PRSS12, DCBLD1, ITGAM, PKN3, XYLT2, BEGAIN, STUM, CEMP1, NANOS3, TMEM145, FRZB,
CLEC12A, CIZ1, RAPGEF4, CFH, CERCAM, CYP1A2, ENPEP, FAM117B, ERVFRD-1, RBPJL, DMKN, SLC9B2, CRYBB3, ZNF562, KRT82, SULT1C2, SLC22A8, ARF3, IGSF6, GAS2L2, SARDH, SERPINE2, CPNE2, PGLYRP2, ITGAL,
PHF20, HTR5A, CRX, SDC2, CCSER1, SLC35B2, OR10V1, NPHP4, SMAD4, CCL13, RIPPLY3, PROCA1, EIF4ENIF1, ARPP19, LSM14A, DUSP5, WIZ, FIBIN, IDH3G, NAGK, TMEM86B, SPZ1, UBL4B, SLC2A10, EFHC2,
TNFRSF17, EXO5, SREBF1, GLRA1, FAM167B, SHROOM1, CCDC117, CRLF3, XKRX, CFAP45, TAS2R5, DNAJB14, C6orf62, CRYGB, IGIP, CNGB1, GARRE1, SRC, ARHGAP1, NCOA6, NEK6, NPHP1, SYNCRIP, OR2M4, CLPTM1,
MPEG1, ZFP36L2, CYLD, SEC14L6, VMA21, B3GAT3, KCNAB3, PHF8, LRRC37B, TVP23A, COL4A1, WNT10B, PCDHA12, TAAR1, TMEM86A, FBXO47, OR4P4, ARL5C, B4GALT7, AGBL4, GMFB, ANKS6, AGO1, PXN, LMBR1L,
ZNF506, RMND5B, BPIFB1, COG2, ETV3L, SLC38A4, ELF3, TTC24, DIDO1, SPACA9, SAMD4B, TGFBR3, DZIP1L, FIS1, LPIN2, HCFC2, ZDHHC17, TCEAL2, IKZF4, TMT1A, KLK12, TTLL11, HOXA4, THBD, PDGFRL,
PTGS2, BCAR3, CFAP276, HPCA, ASB12, CLEC7A, TOMM5, COMMD4, ZNF619, TMEM200C, VPS29, DTX1, LGALS3, B9D1, DLX1, NR3C2, PCIF1, ZNF541, DYNLT3, AIG1, STEAP4, ALOX15B, SLC9C1, SORCS3, UNC119,
RDM1, MYO1D, SLC6A17, SUCLA2, TECR, FNDC8, GPATCH8, ARHGAP44, PCDHGB4, TIMM8A, PARL, ADRM1, AGAP2, H4C7, BRI3, GPR149, CFAP97D1, ARHGEF28, F3, PDZRN3, GDF3, PI16, EGF, CCKBR, SERINC3,
CYP4F11, JOSD1
